extracellular exosome biogenesis
Gallus gallus, Gene Ontology annotations

The assembly and secretion of an extracellular exosome, a membrane-bounded vesicle that is released into the extracellular region by fusion of the limiting endosomal membrane of a multivesicular body with the plasma membrane.

Identifier: GO:0097734
Synonyms: exosome assembly or secretion; exosome biogenesis; exosome production
Parent terms: is a extracellular vesicle biogenesis
Child terms with annotated genes: extracellular exosome assembly (1); exosomal secretion (2)
Aspect: biological process
Evidence codes: IEA electronic annotation

Genes annotated directly (1):
- ATP13A2 (ATPase 13A2): involved in, IEA

Further genes annotated to more specific terms (3):
- RAB11A (RAB11A, member RAS oncogene family)
- COPS5 (COP9 signalosome subunit 5)
- CD34 (CD34 molecule)
